Organism: Homo sapiens
Source: Gene Ontology annotations
Aspect: biological process
Evidence codes: IBA biological aspect of ancestor; IDA direct assay; IEA electronic annotation; IMP mutant phenotype; NAS non-traceable author statement; TAS traceable author statement

Genes annotated directly (27):
- CSNK1D (casein kinase 1 delta): involved in, TAS
- CUL3 (cullin 3): involved in, IMP PMID:22358839
- KLHL12 (kelch like family member 12): involved in, IMP PMID:22358839; IMP PMID:27716508; IBA
- LRRK2 (leucine rich repeat kinase 2): involved in, IMP PMID:25201882; IEA
- MAPK15 (mitogen-activated protein kinase 15): involved in, IMP PMID:24618899
- MIA3 (MIA SH3 domain ER export factor 3): involved in, IMP PMID:28442536
- PDCD6 (programmed cell death 6): involved in, IMP PMID:27716508
- PEF1 (penta-EF-hand domain containing 1): involved in, IMP PMID:27716508; IBA
- PPP6C (protein phosphatase 6 catalytic subunit): involved in, TAS
- PREB (prolactin regulatory element binding): involved in, IDA PMID:32358066; TAS
- SAR1A (secretion associated Ras related GTPase 1A): involved in, IMP PMID:23433038; IDA PMID:32358066; IEA
- SAR1B (secretion associated Ras related GTPase 1B): involved in, IMP PMID:23433038; IDA PMID:32358066; IEA
- SEC16A (SEC16 homolog A, endoplasmic reticulum export factor): involved in, IMP PMID:17005010; IMP PMID:28442536
- TFG (trafficking from ER to golgi regulator): involved in, IEA
- TMED10 (transmembrane p24 trafficking protein 10): involved in, TAS PMID:20427317
- TMED2 (transmembrane p24 trafficking protein 2): involved in, TAS PMID:20427317
- TRAPPC1 (trafficking protein particle complex subunit 1): involved in, NAS PMID:27066478
- TRAPPC11 (trafficking protein particle complex subunit 11): involved in, NAS PMID:27066478
- TRAPPC12 (trafficking protein particle complex subunit 12): involved in, NAS PMID:27066478
- TRAPPC2 (trafficking protein particle complex subunit 2): involved in, NAS PMID:27066478
- TRAPPC2B (trafficking protein particle complex subunit 2B): involved in, NAS PMID:27066478
- TRAPPC2L (trafficking protein particle complex subunit 2L): involved in, NAS PMID:27066478
- TRAPPC3 (trafficking protein particle complex subunit 3): involved in, NAS PMID:27066478
- TRAPPC4 (trafficking protein particle complex subunit 4): involved in, NAS PMID:27066478
- TRAPPC5 (trafficking protein particle complex subunit 5): involved in, NAS PMID:27066478
- TRAPPC6A (trafficking protein particle complex subunit 6A): involved in, NAS PMID:27066478
- TRAPPC8 (trafficking protein particle complex subunit 8): involved in, NAS PMID:27066478

Complexes and other annotated entities (2):
- TRAPP III complex, TRAPPC2 variant: involved in, NAS PMID:27066478
- TRAPP III complex, TRAPPC2B variant: involved in, NAS PMID:27066478

GO term: COPII vesicle coat assembly
The addition of COPII proteins and adaptor proteins to ER membranes during the formation of transport vesicles, forming a vesicle coat.
Identifier: GO:0048208
Synonyms: COPII coating of ER-derived vesicle; COPII vesicle coat formation; COPII vesicle coating
Parent terms: is a vesicle coat assembly; is a protein-containing complex assembly; part of COPII-coated vesicle budding
